inositol phosphate metabolic process
Canis lupus familiaris, Gene Ontology annotations

The chemical reactions and pathways involving inositol phosphate, 1,2,3,4,5,6-cyclohexanehexol, with one or more phosphate groups attached.

Identifier: GO:0043647
Synonyms: inositol phosphate metabolism
Parent terms: is a organophosphate metabolic process; is a polyol metabolic process
Child terms with annotated genes: inositol trisphosphate metabolic process (2); inositol phosphate biosynthetic process (10); diphosphoinositol polyphosphate metabolic process (3); inositol phosphate catabolic process (2)
Aspect: biological process
Evidence codes: IEA electronic annotation

Genes annotated directly (2):
- IP6K2 (inositol hexakisphosphate kinase 2): involved in, IEA
- INPP5A (inositol polyphosphate-5-phosphatase A): involved in, IEA

Further genes annotated to more specific terms (13):
- IP6K1 (inositol hexakisphosphate kinase 1)
- IP6K3 (inositol hexakisphosphate kinase 3)
- IPMK (inositol polyphosphate multikinase)
- IPPK (inositol-pentakisphosphate 2-kinase)
- ITPK1 (inositol-tetrakisphosphate 1-kinase)
- ITPKA (inositol-trisphosphate 3-kinase A)
- ITPKB (inositol-trisphosphate 3-kinase B)
- ITPKC (inositol-trisphosphate 3-kinase C)
- LOC119879134 (diphosphoinositol polyphosphate phosphohydrolase 3-beta)
- NUDT3 (nudix hydrolase 3)
- NUDT4 (nudix hydrolase 4)
- PPIP5K1 (diphosphoinositol pentakisphosphate kinase 1)
- PPIP5K2 (diphosphoinositol pentakisphosphate kinase 2)
